Congenital aplastic anemia
Homo sapiens, Enrichr library Rare Diseases GeneRIF ARCHS4 Predictions

Set type: genes associated with a disease
Resource: https://www.ncbi.nlm.nih.gov/gene/about-generif

Genes (200):
ABCE1, AHCY, ALYREF, ANAPC1, ARHGAP11A, ASPM, ATAD2, AURKB, BIRC5, BLM, BRCA1, BRCA2, BUB1, BUB1B, CAD, CCNA2, CCNB1, CCNF, CCT3, CCT4, CCT5, CCT6A, CCT7, CCT8, CDC20,
CDC25A, CDC45, CDC6, CDCA2, CDCA5, CDCA7, CENPU, CHAF1A, CHEK1, CIP2A, CKAP5, CLSPN, CNOT1, CSE1L, CTPS1, DDX11, DDX21, DEK, DEPDC1, DHFR, DHX15, DHX9, DIAPH3, DKC1, DSCC1,
DTL, E2F1, ECT2, EIF3B, ERCC6L, ESPL1, EXO1, EZH2, FANCD2, FANCI, FBXO5, FEN1, FOXM1, G3BP1, GART, GINS1, GINS2, HASPIN, HEATR1, HELLS, HJURP, HNRNPA2B1, HNRNPC, HNRNPF, HNRNPU,
HSPD1, IARS1, ILF2, ILF3, INCENP, IPO5, IQGAP3, KIF11, KIF14, KIF15, KIF20A, KIF20B, KIF22, KIF23, KIF2C, KIF4A, KIFC1, KNTC1, KPNB1, LIG1, LMNB1, LMNB2, LRPPRC, MAD2L1, MASTL,
MCM10, MCM2, MCM3, MCM4, MCM5, MCM7, MCM8, MELK, MKI67, MSH2, MTHFD1, MYBL2, NAA50, NASP, NCAPD2, NCAPD3, NCAPG, NCAPG2, NCAPH, NDC1, NEMP1, NOLC1, NONO, NPM1, NSD2,
NUF2, NUP153, NUP155, NUP188, NUP205, NUSAP1, ORC1, PA2G4, PAICS, PARP1, PCNA, PFAS, PKMYT1, PLK1, PLK4, POLA1, POLD1, POLE, POLQ, PRC1, PRKDC, PTBP1, RACGAP1, RAD18, RAD51AP1,
RAD54L, RAN, RCC1, RCC2, RFC3, RFC4, RFC5, RFWD3, RRM1, RRM2, RRP1B, SAE1, SERBP1, SF3B3, SHCBP1, SKA3, SMC1A, SMC2, SMC4, SPAG5, SRPK1, SRSF1, SSRP1, STIL, SUPT16H,
SYNCRIP, TACC3, TCF19, TICRR, TIMELESS, TK1, TMPO, TOP2A, TOPBP1, TPX2, TSR1, TTF2, TTK, TYMS, UBA2, UHRF1, UNG, USP1, VRK1, WDHD1, XPO1, XPO5, XRCC5, XRCC6, ZWINT
